Organism: Homo sapiens
Source: Harmonizome dataset Pathway Commons Protein-Protein Interactions
Set type: interacting protein
Association: protein-protein associations from low-throughput or high-throughput protein-protein interaction data
Measurement: association by data aggregation

Genes (26):
- BTK (Bruton tyrosine kinase)
- CBL (Cbl proto-oncogene)
- CRKL (CRK like proto-oncogene, adaptor protein)
- DOK2 (docking protein 2)
- EP300 (EP300 lysine acetyltransferase)
- EPOR (erythropoietin receptor)
- GAB1 (GRB2 associated binding protein 1)
- GRB2 (growth factor receptor bound protein 2)
- HIF1A (hypoxia inducible factor 1 subunit alpha)
- IRS2 (insulin receptor substrate 2)
- JAK2 (Janus kinase 2)
- MAPK14 (mitogen-activated protein kinase 14)
- MAPK8 (mitogen-activated protein kinase 8)
- NFKB1 (nuclear factor kappa B subunit 1)
- PLCG1 (phospholipase C gamma 1)
- PTPN6 (protein tyrosine phosphatase non-receptor type 6)
- RAP1A (RAP1A, member of RAS oncogene family)
- RB1 (RB transcriptional corepressor 1)
- SH2B3 (SH2B adaptor protein 3)
- SHC1 (SHC adaptor protein 1)
- SOS1 (SOS Ras/Rac guanine nucleotide exchange factor 1)
- STAT1 (signal transducer and activator of transcription 1)
- STAT5A (signal transducer and activator of transcription 5A)
- STAT5B (signal transducer and activator of transcription 5B)
- TEC (tec protein tyrosine kinase)
- VAV2 (vav guanine nucleotide exchange factor 2)

Set: EPO
erythropoietin. This gene is a member of the EPO/TPO family and encodes a secreted, glycosylated cytokine composed of four alpha helical bundles. The protein is found in the plasma and regulates red cell production by promoting erythroid differentiation and initiating hemoglobin synthesis. This protein also has neuroprotective activity against a variety of potential brain injuries and antiapoptotic functions in several tissue types. [provided by RefSeq, Jul 2008] (NCBI Entrez Gene Database, 2056)
Link: http://www.ncbi.nlm.nih.gov/gene/2056
